Cell type: T cell, Liver, Hepatocellular Carcinoma
Species: Homo sapiens
Database: CellMarker 2.0
Cell Ontology: CL:0000084
Papers: Early Hepatic Lesions Display Immature Tertiary Lymphoid Structures and Show Elevated Expression of Immune Inhibitory and Immunosuppressive Molecules. Clinical cancer research : an official journal of the American Association for 2020 (PMID 32269054) | The current landscape of single-cell transcriptomics for cancer immunotherapy. The Journal of experimental medicine 2021 (PMID 33601414)
Tissue: Liver
Condition: Hepatocellular Carcinoma

Marker genes (6):
- CD2 (CD2 molecule): experiment (PMID 32269054)
- CD3D (CD3 delta subunit of T-cell receptor complex): experiment (PMID 32269054)
- IFNα: review (PMID 33601414)
- IFNγ: review (PMID 33601414)
- MYC (MYC proto-oncogene, bHLH transcription factor): review (PMID 33601414)
- TRAT1 (T cell receptor associated transmembrane adaptor 1): experiment (PMID 32269054)
